# ubiquitin conjugating enzyme complex

Organism: Macaca mulatta
Source: Gene Ontology annotations
Aspect: cellular component
Evidence codes: IBA biological aspect of ancestor; IEA electronic annotation

Any complex that possesses ubiquitin conjugating enzyme activity.

Genes annotated directly (3):
- A0A1D5RDZ1: part of, IBA
- UBE2N (ubiquitin conjugating enzyme E2 N): part of, IEA
- UBE2V2 (ubiquitin conjugating enzyme E2 V2): part of, IBA

Further genes annotated to more specific terms (4):
UBE2B, RNF40, UBE2A, RNF20

Identifier: GO:0031371
Parent terms: is a intracellular protein-containing complex; is a transferase complex
Child terms with annotated genes: UBC13-MMS2 complex (2); HULC complex (4)
